Butylresorcinol
Homo sapiens, Probes & Drugs

Targets (6):
- PPO4: biochemical pActivity 6.22
- TYR (tyrosinase): biochemical pActivity 4.68; cellular pActivity 4.96
- PPO2: biochemical pActivity 6.82
- TYRP1 (tyrosinase related protein 1): biochemical pActivity 5.52; cellular pActivity 5.52
- PPO1: biochemical pActivity 6.0
- PPO3: biochemical pActivity 6.22
